Organism: Homo sapiens
Source: Enrichr library Rare Diseases AutoRIF Gene Lists
Set type: genes associated with a disease
Resource: https://amp.pharm.mssm.edu/geneshot/

Genes (146):
- ANG (angiogenin)
- GNB3 (G protein subunit beta 3)
- RAB27A (RAB27A, member RAS oncogene family)
- SCNN1D (sodium channel epithelial 1 subunit delta)
- ZFP57 (ZFP57 zinc finger protein)
- CASP3 (caspase 3)
- CALB1 (calbindin 1)
- NLRP7 (NLR family pyrin domain containing 7)
- CYP17A1 (cytochrome P450 family 17 subfamily A member 1)
- ITGA2B (integrin subunit alpha 2b)
- FURIN (furin, paired basic amino acid cleaving enzyme)
- KCNK6 (potassium two pore domain channel subfamily K member 6)
- SLC4A1 (solute carrier family 4 member 1 (Diego blood group))
- TNF (tumor necrosis factor)
- VAMP2 (vesicle associated membrane protein 2)
- MLLT3 (MLLT3 super elongation complex subunit)
- WNK2 (WNK lysine deficient protein kinase 2)
- SRI (sorcin)
- GNAS (GNAS complex locus)
- GAL (galanin and GMAP prepropeptide)
- MVD (mevalonate diphosphate decarboxylase)
- CLDN4 (claudin 4)
- TESC (tescalcin)
- LOX (lysyl oxidase)
- WNT4 (Wnt family member 4)
- IGF1 (insulin like growth factor 1)
- TYR (tyrosinase)
- ASL (argininosuccinate lyase)
- RBX1 (ring-box 1)
- KCNMA1 (potassium calcium-activated channel subfamily M alpha 1)
- CGA (glycoprotein hormones, alpha polypeptide)
- SHD (Src homology 2 domain containing transforming protein D)
- DCT (dopachrome tautomerase)
- OXSR1 (oxidative stress responsive kinase 1)
- ADRB2 (adrenoceptor beta 2)
- NSF (N-ethylmaleimide sensitive factor, vesicle fusing ATPase)
- POLE (DNA polymerase epsilon, catalytic subunit)
- NMS (neuromedin S)
- HCK (HCK proto-oncogene, Src family tyrosine kinase)
- WNK3 (WNK lysine deficient protein kinase 3)
- SGK1 (serum/glucocorticoid regulated kinase 1)
- TRPC3 (transient receptor potential cation channel subfamily C member 3)
- MARS1 (methionyl-tRNA synthetase 1)
- POMC (proopiomelanocortin)
- CUL3 (cullin 3)
- KCNK5 (potassium two pore domain channel subfamily K member 5)
- SLC26A6 (solute carrier family 26 member 6)
- CYP11B1 (cytochrome P450 family 11 subfamily B member 1)
- F8 (coagulation factor VIII)
- KLHL3 (kelch like family member 3)
- AKT1 (AKT serine/threonine kinase 1)
- KCNJ10 (potassium inwardly rectifying channel subfamily J member 10)
- PAX8 (paired box 8)
- MCC (MCC regulator of Wnt signaling pathway)
- GCK (glucokinase)
- NPPB (natriuretic peptide B)
- SNRPN (small nuclear ribonucleoprotein polypeptide N)
- SLC4A4 (solute carrier family 4 member 4)
- KEAP1 (kelch like ECH associated protein 1)
- STK39 (serine/threonine kinase 39)
- MTOR (mechanistic target of rapamycin kinase)
- DOT1L (DOT1 like histone lysine methyltransferase)
- VIT (vitrin)
- TG (thyroglobulin)
- CYP11B2 (cytochrome P450 family 11 subfamily B member 2)
- PRSS8 (serine protease 8)
- CA2 (carbonic anhydrase 2)
- NEDD4 (NEDD4 E3 ubiquitin protein ligase)
- AQP2 (aquaporin 2)
- TRPV6 (transient receptor potential cation channel subfamily V member 6)
- SCNN1B (sodium channel epithelial 1 subunit beta)
- TJP1 (tight junction protein 1)
- RHO (rhodopsin)
- FOXO4 (forkhead box O4)
- MAPDA (N6-Methyl-AMP deaminase)
- KCNJ1 (potassium inwardly rectifying channel subfamily J member 1)
- ITGB3 (integrin subunit beta 3)
- OSR1 (odd-skipped related transcription factor 1)
- NR3C2 (nuclear receptor subfamily 3 group C member 2)
- SQSTM1 (sequestosome 1)
- EGF (epidermal growth factor)
- PTH (parathyroid hormone)
- FGF23 (fibroblast growth factor 23)
- FXYD2 (FXYD domain containing ion transport regulator 2)
- WNK4 (WNK lysine deficient protein kinase 4)
- MC2R (melanocortin 2 receptor)
- UNC13D (unc-13 homolog D)
- COIL (coilin)
- TRPV5 (transient receptor potential cation channel subfamily V member 5)
- TTN (titin)
- SLC26A4 (solute carrier family 26 member 4)
- AVP (arginine vasopressin)
- CA12 (carbonic anhydrase 12)
- PDK1 (pyruvate dehydrogenase kinase 1)
- SLC12A1 (solute carrier family 12 member 1)
- GFAP (glial fibrillary acidic protein)
- TRPM6 (transient receptor potential cation channel subfamily M member 6)
- MAP3K15 (mitogen-activated protein kinase kinase kinase 15)
- CEBPA (CCAAT enhancer binding protein alpha)
- WNK1 (WNK lysine deficient protein kinase 1)
- CLC (Charcot-Leyden crystal galectin)
- GAPDH (glyceraldehyde-3-phosphate dehydrogenase)
- TERT (telomerase reverse transcriptase)
- MAL (mal, T cell differentiation protein (MAL blood group))
- AIDA (axin interactor, dorsalization associated)
- NEDD4L (NEDD4 like E3 ubiquitin protein ligase)
- VAMP7 (vesicle associated membrane protein 7)
- AVPR2 (arginine vasopressin receptor 2)
- STK24 (serine/threonine kinase 24)
- CAP1 (cyclase associated actin cytoskeleton regulatory protein 1)
- ATP6V1B1 (ATPase H+ transporting V1 subunit B1)
- AQP1 (aquaporin 1 (Colton blood group))
- C2 (complement C2)
- C3 (complement C3)
- KCNK2 (potassium two pore domain channel subfamily K member 2)
- CIC (capicua transcriptional repressor)
- TMPRSS3 (transmembrane serine protease 3)
- SCNN1A (sodium channel epithelial 1 subunit alpha)
- AGTR2 (angiotensin II receptor type 2)
- GATC (glutamyl-tRNA amidotransferase subunit C)
- DBP (D-box binding PAR bZIP transcription factor)
- RHOA (ras homolog family member A)
- LHX8 (LIM homeobox 8)
- NLRP2 (NLR family pyrin domain containing 2)
- PTER (phosphotriesterase related)
- CTNS (cystinosin, lysosomal cystine transporter)
- KCNK1 (potassium two pore domain channel subfamily K member 1)
- CFTR (CF transmembrane conductance regulator)
- ERAS (ES cell expressed Ras)
- ACE (angiotensin I converting enzyme)
- AGT (angiotensinogen)
- SLC12A2 (solute carrier family 12 member 2)
- HP (haptoglobin)
- LGR4 (leucine rich repeat containing G protein-coupled receptor 4)
- NDRG2 (NDRG family member 2)
- CAND1 (cullin associated and neddylation dissociated 1)
- SLC4A8 (solute carrier family 4 member 8)
- CLCNKB (chloride voltage-gated channel Kb)
- LCK (LCK proto-oncogene, Src family tyrosine kinase)
- KLHL2 (kelch like family member 2)
- SCNN1G (sodium channel epithelial 1 subunit gamma)
- SRC (SRC proto-oncogene, non-receptor tyrosine kinase)
- TAT (tyrosine aminotransferase)
- SLC12A3 (solute carrier family 12 member 3)
- RAI2 (retinoic acid induced 2)
- TSC1 (TSC complex subunit 1)

Gene list: Pseudohypoaldosteronism type 2
